inositol phosphate metabolic process
Sus scrofa, Gene Ontology annotations

The chemical reactions and pathways involving inositol phosphate, 1,2,3,4,5,6-cyclohexanehexol, with one or more phosphate groups attached.

Identifier: GO:0043647
Synonyms: inositol phosphate metabolism
Parent terms: is a organophosphate metabolic process; is a polyol metabolic process
Child terms with annotated genes: inositol trisphosphate metabolic process (2); inositol phosphate biosynthetic process (10); diphosphoinositol polyphosphate metabolic process (2); inositol phosphate catabolic process (2)
Aspect: biological process
Evidence codes: IEA electronic annotation

Genes annotated directly (2):
- INPP5A (inositol polyphosphate-5-phosphatase A): involved in, IEA
- IP6K2 (inositol hexakisphosphate kinase 2): involved in, IEA

Further genes annotated to more specific terms (12):
- A0A5G2QKY7
- F1RUK3
- IP6K1 (inositol hexakisphosphate kinase 1)
- IP6K3 (inositol hexakisphosphate kinase 3)
- IPMK (inositol polyphosphate multikinase)
- IPPK (inositol-pentakisphosphate 2-kinase)
- ITPK1 (inositol-tetrakisphosphate 1-kinase)
- ITPKA (inositol-trisphosphate 3-kinase A)
- ITPKC (inositol-trisphosphate 3-kinase C)
- NUDT4 (nudix hydrolase 4)
- PPIP5K1 (diphosphoinositol pentakisphosphate kinase 1)
- PPIP5K2 (diphosphoinositol pentakisphosphate kinase 2)
